Gene list: MP_DECREASED_HEPATOCYTE_MITOCHONDRIAL_DNA_CONTENT
Species: Mus musculus
Database: MSigDB 2026.2.Mm, Mammalian Phenotype Ontology
Description: less than expected amount of DNA contained within the mitochondria of a hepatocyte
Exact source: MP:0014388

Members (8):
- Dguok (deoxyguanosine kinase)
- Gfer (growth factor, augmenter of liver regeneration)
- Mpv17 (MpV17 mitochondrial inner membrane protein)
- Pdss2 (prenyl (solanesyl) diphosphate synthase, subunit 2)
- Polg (polymerase (DNA directed), gamma)
- Serac1 (serine active site containing 1)
- Sesn2 (sestrin 2)
- Sucla2 (succinate-Coenzyme A ligase, ADP-forming, beta subunit)
